# gonadotropin excess

Organism: Homo sapiens
Source: Harmonizome dataset GWASdb SNP-Phenotype Associations
Set type: phenotype
Association: gene-phenotype associations by manual GWAS curation
Measurement: genetic association by data aggregation from genome-wide association and other genetic association studies

Overproduction of gonadotropins (FSH, LH) by the anterior pituitary gland. (Human Phenotype Ontology, HP_0000837)

Genes (21):
CYP19A1, MPDU1, SENP3, GYS1, IL1R2, SYNE3, GLDN, ADGB, NR6A1, MAST4, CUBN, ARMC9, ZFPM1, SLC2A5, CYP2R1, UGT1A10, HTR4, ARHGAP24, CACNA2D1, UPK1B, AMPH

Link: http://jjwanglab.org/gwasdb/gwasdb2/gwasdb2/go_trait/HP:0000837
